Set: decreased subcutaneous adipose tissue amount
Species: Mus musculus (genes given as human orthologs)
Database: Harmonizome dataset MPO Gene-Phenotype Associations
Description: reduction in amount of adipose tissue beneath the skin (Mammalian Phenotype Ontology, MP_0008844)
Link: http://www.informatics.jax.org/searches/Phat.cgi?id=MP:0008844
Set type: phenotype
Association: gene-phenotype associations from phenotyping studies of knockout mice
Measurement: association by various assays depending on phenotype

Genes (64):
- SH3KBP1 (SH3 domain containing kinase binding protein 1)
- BAG3 (BAG cochaperone 3)
- PPARG (peroxisome proliferator activated receptor gamma)
- BSCL2 (BSCL2 lipid droplet biogenesis associated, seipin)
- FABP5 (fatty acid binding protein 5)
- DSG4 (desmoglein 4)
- EFEMP1 (EGF-like fibulin extracellular matrix protein 1)
- BMAL1 (basic helix-loop-helix ARNT like 1)
- SQSTM1 (sequestosome 1)
- ERCC1 (ERCC excision repair 1, endonuclease non-catalytic subunit)
- TRPV1 (transient receptor potential cation channel subfamily V member 1)
- PPARD (peroxisome proliferator activated receptor delta)
- PLIN2 (perilipin 2)
- DGAT2 (diacylglycerol O-acyltransferase 2)
- PLIN1 (perilipin 1)
- SRA1 (steroid receptor RNA activator 1)
- CHD2 (chromodomain helicase DNA binding protein 2)
- ACACB (acetyl-CoA carboxylase beta)
- TGFB1 (transforming growth factor beta 1)
- SH3PXD2B (SH3 and PX domains 2B)
- CISD2 (CDGSH iron sulfur domain 2)
- CBY1 (chibby 1, beta catenin antagonist)
- ITPRID2 (ITPR interacting domain containing 2)
- CIDEC (cell death inducing DFFA like effector c)
- MPV17 (mitochondrial inner membrane protein MPV17)
- LMNA (lamin A/C)
- TWIST2 (twist family bHLH transcription factor 2)
- CAV1 (caveolin 1)
- ZMPSTE24 (zinc metallopeptidase STE24)
- RASSF9 (Ras association domain family member 9)
- FBN1 (fibrillin 1)
- B4GALT1 (beta-1,4-galactosyltransferase 1)
- COL5A3 (collagen type V alpha 3 chain)
- MIR378A (microRNA 378a)
- CDKAL1 (CDKAL1 threonylcarbamoyladenosine tRNA methylthiotransferase)
- RLN3 (relaxin 3)
- PHF2 (PHD finger protein 2)
- KRT71 (keratin 71)
- INS (insulin)
- HELLS (helicase, lymphoid specific)
- LIPE (lipase E, hormone sensitive type)
- SERTAD2 (SERTA domain containing 2)
- POLG (DNA polymerase gamma, catalytic subunit)
- ANGPTL2 (angiopoietin like 2)
- DHCR24 (24-dehydrocholesterol reductase)
- PDYN (prodynorphin)
- BUB1B (BUB1 mitotic checkpoint serine/threonine kinase B)
- EBF1 (EBF transcription factor 1)
- SIK3 (SIK family kinase 3)
- GATM (glycine amidinotransferase)
- CNOT3 (CCR4-NOT transcription complex subunit 3)
- BRCA1 (BRCA1 DNA repair associated)
- LBR (lamin B receptor)
- LIPA (lipase A, lysosomal acid type)
- ARHGAP5 (Rho GTPase activating protein 5)
- PGF (placental growth factor)
- SIRT6 (sirtuin 6)
- MAPK8 (mitogen-activated protein kinase 8)
- MBD5 (methyl-CpG binding domain protein 5)
- KCNJ11 (potassium inwardly rectifying channel subfamily J member 11)
- KL (klotho)
- TP53 (tumor protein p53)
- SERPINE1 (serpin family E member 1)
- SIRT7 (sirtuin 7)
